# UTP3

Organism: Homo sapiens
Source: miEAA, miRTarBase mature

microRNAs (2):
hsa-miR-16-5p, hsa-miR-3620-3p
